Organism: Homo sapiens
Source: miEAA, NPInter mature

microRNAs (21):
- hsa-miR-106a-3p
- hsa-miR-106b-3p
- hsa-miR-129-1-3p
- hsa-miR-129-2-3p
- hsa-miR-149-3p
- hsa-miR-193b-3p
- hsa-miR-20b-3p
- hsa-miR-300
- hsa-miR-3064-5p
- hsa-miR-30b-3p
- hsa-miR-3182
- hsa-miR-335-3p
- hsa-miR-381-3p
- hsa-miR-4289
- hsa-miR-4299
- hsa-miR-513a-3p
- hsa-miR-519d-3p
- hsa-miR-526b-3p
- hsa-miR-579-3p
- hsa-miR-6504-5p
- hsa-miR-93-3p

microRNA set: SMAD3
